# Myb (Myb proto-oncogene, transcription factor)

Organism: Mus musculus
Source: TFLink, small-scale evidence

Targets (61):
- Hhex (hematopoietically expressed homeobox): inferred by curator [TRED]; PMID 17202159
- Elane (elastase, neutrophil expressed): chromatin immunoprecipitation assay, inferred by curator [GTRD, TRED]; PMID 27924024, 17202159
- Cdkn1b (cyclin dependent kinase inhibitor 1B): inferred by curator [TRED]; PMID 17202159
- Adgre1 (adhesion G protein-coupled receptor E1): inferred by curator [TRED]; PMID 17202159
- Col1a1 (collagen, type I, alpha 1): inferred by curator [TRED]; PMID 17202159
- Csf1r (colony stimulating factor 1 receptor): inferred by curator [TRRUST]; PMID 29087512, 7964503
- Nras (Nras proto-oncogene, GTPase): inferred by curator [TRED]; PMID 17202159
- Hdc (histidine decarboxylase): inferred by curator [TRED]; PMID 17202159
- Csf3r (colony stimulating factor 3 receptor): inferred by curator [TRRUST]; PMID 29087512, 7964503
- Anpep (alanyl aminopeptidase, membrane): inferred by curator [TRED, TRRUST]; PMID 17202159, 29087512, 9786929
- Rara (retinoic acid receptor, alpha): inferred by curator [TRED, TRRUST]; PMID 17202159, 29087512, 9576918
- Gata1 (GATA binding protein 1): chromatin immunoprecipitation assay, inferred by curator [GTRD, TRED]; PMID 27924024, 17202159
- Cd4 (CD4 antigen): inferred by curator [TRED]; PMID 17202159
- Erf (Ets2 repressor factor): inferred by curator [TRED]; PMID 17202159
- Etf1 (eukaryotic translation termination factor 1): inferred by curator [TRED]; PMID 17202159
- Fgf4 (fibroblast growth factor 4): inferred by curator [TRED]; PMID 17202159
- Prtn3 (proteinase 3): inferred by curator [TRRUST]; PMID 10677505, 29087512
- Myc (Myc proto-oncogene, bHLH transcription factor): inferred by curator [TRED, TRRUST]; PMID 17202159, 29087512, 19609274
- Gstm2 (glutathione S-transferase, mu 2): inferred by curator [TRED, TRRUST]; PMID 14576818, 17202159, 29087512
- Rarg (retinoic acid receptor, gamma): inferred by curator [TRED]; PMID 17202159
- Bcl2 (B cell leukemia/lymphoma 2): inferred by curator [TRED]; PMID 17202159
- Sftpa1 (surfactant associated protein A1): inferred by curator [TRED]; PMID 17202159
- Mapk3 (mitogen-activated protein kinase 3): inferred by curator [TRED]; PMID 17202159
- Cdkn2b (cyclin dependent kinase inhibitor 2B): inferred by curator [TRED]; PMID 17202159
- Epx (eosinophil peroxidase): inferred by curator [TRED]; PMID 17202159
- Epo (erythropoietin): chromatin immunoprecipitation assay, inferred by curator [GTRD, TRED]; PMID 27924024, 17202159
- Rag2 (recombination activating gene 2): inferred by curator [TRED, TRRUST]; PMID 12044781, 17202159, 29087512
- Il3ra (interleukin 3 receptor, alpha chain): chromatin immunoprecipitation assay, inferred by curator [GTRD, TRED]; PMID 27924024, 17202159
- Uchl1 (ubiquitin carboxy-terminal hydrolase L1): inferred by curator [TRED]; PMID 17202159
- Ccnd2 (cyclin D2): inferred by curator [TRED]; PMID 17202159
- Acta2 (actin alpha 2, smooth muscle, aorta): inferred by curator [TRED]; PMID 17202159
- Tnfrsf10b (tumor necrosis factor receptor superfamily, member 10b): inferred by curator [TRED]; PMID 17202159
- Pla2g4a (phospholipase A2, group IVA (cytosolic, calcium-dependent)): inferred by curator [TRED]; PMID 17202159
- Igbp1 (immunoglobulin (CD79A) binding protein 1): inferred by curator [TRED]; PMID 17202159
- Ppm1a (protein phosphatase 1A, magnesium dependent, alpha isoform): inferred by curator [TRRUST]; PMID 29087512, 10964515
- Ppia (peptidylprolyl isomerase A): inferred by curator [TRED]; PMID 17202159
- Ptgs2 (prostaglandin-endoperoxide synthase 2): inferred by curator [TRED, TRRUST]; PMID 17202159, 14552705, 29087512
- Igfbp5 (insulin-like growth factor binding protein 5): inferred by curator [TRED, TRRUST]; PMID 17202159, 29087512, 11973331
- Pbsn (probasin): inferred by curator [TRED]; PMID 17202159
- Gstm1 (glutathione S-transferase, mu 1): inferred by curator [TRED]; PMID 17202159
- Cdk1 (cyclin dependent kinase 1): inferred by curator [TRED]; PMID 17202159
- Kit (Kit proto-oncogene receptor tyrosine kinase): inferred by curator [TRED, TRRUST]; PMID 17202159, 9416832, 9490676, 29087512
- Pdcd4 (programmed cell death 4): inferred by curator [TRED]; PMID 17202159
- Rarb (retinoic acid receptor, beta): inferred by curator [TRED]; PMID 17202159
- Raf1 (Raf1 proto-oncogene, serine/threonine kinase): chromatin immunoprecipitation assay, inferred by curator [GTRD, TRED]; PMID 27924024, 17202159
- Nol3 (nucleolar protein 3 (apoptosis repressor with CARD domain)): inferred by curator [TRED, TRRUST]; PMID 17202159, 29087512, 19609274
- Cdkn1a (cyclin dependent kinase inhibitor 1A): inferred by curator [TRRUST]; PMID 29087512, 8616838
- H2az1 (H2A.Z variant histone 1): inferred by curator [TRRUST]; PMID 17931383, 29087512
- Snai2 (snail family zinc finger 2): inferred by curator [TRRUST]; PMID 29087512, 20622260
- Ptgs1 (prostaglandin-endoperoxide synthase 1): chromatin immunoprecipitation assay, inferred by curator [GTRD, TRED]; PMID 27924024, 17202159
- Runx2 (runt related transcription factor 2): inferred by curator [TRED]; PMID 17202159
- Bak1 (BCL2-antagonist/killer 1): inferred by curator [TRED]; PMID 17202159
- St6galnac1 (ST6 (alpha-N-acetyl-neuraminyl-2,3-beta-galactosyl-1,3)-N-acetylgalactosaminide alpha-2,6-sialyltransferase 1): inferred by curator [TRED]; PMID 17202159
- Eif2ak2 (eukaryotic translation initiation factor 2-alpha kinase 2): chromatin immunoprecipitation assay, inferred by curator [GTRD, TRED]; PMID 27924024, 17202159
- Cd5 (CD5 antigen): inferred by curator [TRED]; PMID 17202159
- Rfx2 (regulatory factor X, 2 (influences HLA class II expression)): chromatin immunoprecipitation assay, inferred by curator [GTRD, TRRUST]; PMID 29087512, 20003220, 27924024
- Mpo (myeloperoxidase): inferred by curator [TRED]; PMID 17202159
- Smarcc1 (SWI/SNF related BAF chromatin remodeling complex subunit C1): inferred by curator [TRED]; PMID 17202159
- Dmtf1 (cyclin D binding myb like transcription factor 1): inferred by curator [TRED]; PMID 17202159
- Upp1 (uridine phosphorylase 1): inferred by curator [TRED]; PMID 17202159
- Crebbp (CREB binding protein): inferred by curator [TRED]; PMID 17202159
